Organism: Homo sapiens
Source: DisGeNET, all sources
Class: Neoplastic Process

Score below 0.1, mostly text-mined (6):
FOXO1, PIK3CA, PIK3CB, PIK3CD, PIK3CG, SMUG1

Disease: Endometrioid intraepithelial neoplasia
UMLS: C3812874
